glycolipid biosynthetic process
Caenorhabditis elegans, Gene Ontology annotations

The chemical reactions and pathways resulting in the formation of glycolipid, a class of 1,2-di-O-acylglycerols joined at oxygen 3 by a glycosidic linkage to a carbohydrate part (usually a mono-, di- or tri-saccharide).

Identifier: GO:0009247
Synonyms: glycolipid anabolism; glycolipid biosynthesis; glycolipid formation; glycolipid synthesis
Parent terms: is a glycolipid metabolic process; is a lipid biosynthetic process; is a carbohydrate derivative biosynthetic process
Child terms with annotated genes: GPI anchor biosynthetic process (29); glycosphingolipid biosynthetic process (6)
Aspect: biological process
Evidence codes: IBA biological aspect of ancestor

Genes annotated directly (3):
- ldp-1 (Lipid droplet localized protein): involved in, IBA
- Y50D4B.2 (Saccharopine dehydrogenase-like C-terminal domain-containing protein;Sacchrp_dh_NADP domain-containing protein): involved in, IBA
- F22F7.2 (Saccharopine dehydrogenase NADP binding domain-containing protein): involved in, IBA

Further genes annotated to more specific terms (35):
bre-3, F49E12.12, Y48E1B.17, pigg-1, pigu-1, T23B12.5, pigw-1, bre-4, pigo-1, pgap-2, pigl-1, piga-1, pigm-1, cgt-2, Y38F1A.8, C14B9.3, pigv-1, ZK792.7, bus-24, F49E8.8, pigq-1, pgap-3, cgt-1, pigk-1, bre-5,
F36H9.5, arv-1, pigb-1, pigs-1, ZK185.4, pigc-1, mppe-1, cgt-3, F35C11.4, pign-1
